# inositol-1,3,4-trisphosphate 5-kinase activity

Organism: Mus musculus
Source: Gene Ontology annotations
Aspect: molecular function
Evidence codes: IBA biological aspect of ancestor; IEA electronic annotation; ISO sequence orthology; ISS sequence or structural similarity

Catalysis of the reaction: 1D-myo-inositol 1,3,4-trisphosphate + ATP = 1D-myo-inositol 1,3,4,5-tetrakisphosphate + ADP + H+.

Genes annotated directly (1):
- Itpk1 (inositol 1,3,4-triphosphate 5/6 kinase): enables, IEA; ISS; IBA; ISO

Identifier: GO:0052726
Synonyms: inositol 1,3,4-trisphosphate 5-kinase activity
Parent terms: is a inositol trisphosphate kinase activity
